Organism: Homo sapiens
Source: Alliance of Genome Resources disease annotations
Evidence codes: IAGP association of genotype and phenotype

Associated genes (1):
- FBN1 (fibrillin 1): implicated, IAGP

Disease: geleophysic dysplasia 2
A geleophysic dysplasia that has material basis in heterozygous mutation in exon 41 or 42 of the FBN1 gene on chromosome 15q21.1.
Identifier: DOID:0111726
Synonyms: GPHYSD2
Parent terms: is a autosomal dominant disease; is a geleophysic dysplasia
